hng2 (hinge2)
Drosophila melanogaster, GTRD 18.06

Method: at least one ChIP-seq meta-cluster of the factor in the promoter, -1000 to +100 bp from the transcription start site

Bound genes (43):
Ac76E Alg3 Atf3 CG10311 CG11151 CG13722 CG13917 CG14866 CG1492 CG15322 CG18135 CG2841 CG31689 CG33098 CG33939 CG42326 CG45002 CG8117 CG8492 cher Dop1R1 eIF2Bbeta FBgn0037744 jp Lmpt
lncRNA:CR31840 lncRNA:CR42794 loco LpR1 Mad Mipp1 mir-4978 mir-9378 NetB ph-p Phb2 Ptpmeg2 Shab snu Spn Tep3 tkv Ugalt
